Juvenile temporal arteritis
Homo sapiens, Enrichr library Rare Diseases AutoRIF Gene Lists

Set type: genes associated with a disease
Resource: https://amp.pharm.mssm.edu/geneshot/

Genes (167):
ACE, ACR, ADA2, AFP, AGA, AGL, AHR, APC, APOE, APP, ARC, ASL, BAD, BCR, BLK, BOLL, C2, C3, C5, C6, CAD, CALCA, CAST, CCL11, CCL19,
CCL2, CCL21, CCL3, CCL4, CCL5, CCR2, CCR5, CCR6, CCR7, CD14, CD163, CD28, CD34, CD4, CD40, CD5, CD58, CD68, CD83, CD86, CFP, CGA, CHI3L1, CIC, COIL,
CPD, CRP, CTLA4, CX3CL1, CX3CR1, CXCL10, CXCL11, CXCL13, CXCL9, CXCR3, DCN, DENND2B, DR1, EFS, ELL, ERG, FAU, FCGR2A, FCGR3A, FCGR3B, FOXP3, GAL, GCA, GLA, GPI,
HLA-A, HLA-B, HLA-C, HLA-DQA1, HLA-DQB1, HLA-DRB1, HMGB1, HP, ICAM1, IFNG, IL10, IL12B, IL17A, IL17C, IL18, IL1B, IL1RN, IL2, IL21, IL23R, IL2RA, IL32, IL33, IL6, IL6R,
IRAK1, ITCH, ITGAM, JAG1, KIT, KLRB1, KY, LIF, LTA, LTB, LUM, MAL, MARCO, MARS1, MAZ, MCC, MICA, MIF, MIP, MMP2, MMP9, MOS, MPO, MSC, MSN,
NAPB, NGF, NLRP1, NNT, NODAL, NOS3, NPS, NUMB, PALM, PIP, POLE, POMC, POR, PRKN, PTPN22, PTS, PTX3, RAN, RHO, S100A12, S100A8, S100A9, SCD, SPR, SRC,
SSB, STAM, STAR, STAT4, TLE5, TLR2, TLR4, TLR5, TLR7, TLR9, TNF, TNFAIP3, TNFSF13B, TRH, TTPA, VEGFA, VWF
